Organism: Homo sapiens
Source: Human Phenotype Ontology gene annotations

Genes with this phenotype in their diseases (6):
- DNAJC19 (DnaJ heat shock protein family (Hsp40) member C19): Dilated cardiomyopathy with ataxia (ORPHA:66634, very frequent)
- ETFA (electron transfer flavoprotein subunit alpha): multiple acyl-CoA dehydrogenase deficiency (OMIM:231680)
- ETFB (electron transfer flavoprotein subunit beta): multiple acyl-CoA dehydrogenase deficiency (OMIM:231680)
- ETFDH (electron transfer flavoprotein dehydrogenase): multiple acyl-CoA dehydrogenase deficiency (OMIM:231680)
- GCDH (glutaryl-CoA dehydrogenase): glutaryl-CoA dehydrogenase deficiency (OMIM:231670)
- SUGCT (succinyl-CoA:glutarate-CoA transferase): Glutaric acidemia type 3 (ORPHA:35706, occasional)

Phenotype: Elevated circulating glutaric acid concentration
The concentration of glutaric acid in the blood circulation is above the upper limit of normal.
Identifier: HP:0003530
Synonyms: Elevated glutaric acid concentration; Elevated glutaric acid level; Elevated glutaric acid level in blood; Glutarate acidemia; Glutaric acidemia; Increased glutaric acid concentration
Parent terms: is a Abnormal circulating dicarboxylic acid concentration; is a Acidemia
